Organism: Homo sapiens
Source: ChEA3 tissue library, pancreas
Content: genes co-expressed with the factor in samples of this tissue

Co-expressed genes (300):
KMT2B, SNAPC4, DENND4B, CLASRP, INPP5E, ZNF513, REXO1, BICRA, PRR12, ANAPC2, CAPN10, FBRS, ZNF865, ZDHHC8, ATP13A1, TMEM259, CLCN7, MTA1, PLEKHH3, ZMIZ2, GIGYF1, CSNK1G2, AKAP17A, TRAPPC14, HGS,
ZNF579, KIFC2, LRRC14, PLXNB1, CEP170B, AP3D1, DOCK6, DGKQ, CIC, DHX34, BRAT1, PACS2, PKD1P6, RHOT2, RFX1, PICK1, SCRIB, FBRSL1, IDUA, ANO8, AGAP3, ARHGAP39, POLRMT, DDX51, MROH1,
ZNF335, ZNF444, ZNF276, PPP1R12C, GET4, DUS1L, E4F1, SH2B1, MNT, SPPL2B, MAP2K7, NEURL4, TEPSIN, RAB40C, UBALD1, FAM193B, AC093838.4, RP11-274B21.3, FAAP100, TAF1C, ZNF205, NDOR1, HDAC10, ANKRD11, MIGA2,
PTPN23, PIDD1, TBC1D17, DOT1L, ZNF707, PLXNB2, SLC12A9, SBF1, LZTS2, EME2, MAU2, INTS1, MGRN1, CAPN15, XAB2, ERF, MED25, SELENOO, TUBGCP6, ACAP3, ZNF598, TECPR1, ARFGAP1, BRF1, LIME1,
AKAP8L, ZGPAT, SBNO2, WDR90, TRIM11, SIN3B, PLXNA3, SGSM2, TNK2, PGAP6, STRN4, RHPN1, ATXN2L, PKD1P1, FLYWCH1, ZSWIM8, TBC1D10B, RNF31, LMF2, LRSAM1, INPPL1, PNPLA2, TSC2, MAPK8IP3, CC2D1A,
C1orf159, UCKL1, FHIP2B, PRKD2, ATN1, AHDC1, MAN2C1, RFNG, PIGQ, TNRC18, RABEP2, GTF2IRD1, INTS11, ABCA2, STK11, DMWD, TRABD, NUMA1, KMT5C, PCED1A, PPP1R16A, CACTIN, DCAF15, ABCC10, AXIN1,
GLI4, ATG4B, CTBP1, AP5Z1, KLHL17, ULK1, OGFR, EML3, WDR24, NBEAL2, MZF1, DENND6B, HSF1, MIB2, SCAF1, ARHGEF1, MED24, PKD1, DVL3, SLC26A1, SYMPK, EDC4, PI4KAP2, BTBD2, USP20,
ARHGAP33, NRBP2, SRRM2, NCKAP5L, SPATA20, TRMT2A, ZFTRAF1, FCHSD1, LZTR1, PNKP, MED15, CRTC1, VPS9D1, FZR1, TSNARE1, FBXL6, SPIRE2, CLK2, THBS3, ZNF213, ATG2A, RTEL1-TNFRSF6B, PTOV1, TOP3B, CICP14,
SLC25A29, SIX5, ABHD17A, NFKB2, PPIL2, COQ8B, LRCH4, HIP1R, FCSK, GRK2, RAI1, ZNF783, MAP3K11, D2HGDH, RHBDF2, CCDC9, WASH7P, RING1, RAB11FIP3, RABL6, MINK1, CIAO3, FBXL19, SIGIRR, GRAMD1A,
STK11IP, LENG8, ARRDC1, CDC42BPG, ARHGEF16, RP11-274B21.4, FBXL8, STK36, TYK2, FBXO46, CEP131, STK25, SIRT7, SNRNP70, LMTK3, POLM, ARHGAP27, SGSH, TRAF4, OBSL1, ZNF517, ABCA7, CABIN1, FASTK, GGA1,
TCIRG1, TAFAZZIN, PILRB, PFKL, CRTC2, CPSF1, ZSWIM4, PPP6R2, DMPK, GDPD5, TELO2, SH3GLB2, RGL2, SF3A2, AGAP6, CRAMP1, SRRT, GAK, RP5-1187M17.10, EPS8L2, NPEPL1, CARD10, PHRF1, ADAMTS13, ZBTB7B,
TMUB2, IRF3, CHKB, DGAT1, HEXD, ENGASE, DVL1, CENPT, LAMA5, LAMB2, SH2D3A, ACIN1, LCAT, CCNL2, ABHD16B, MARK2, RHBDF1, OTUD5, KAT2A, WDR81, TMC4, ADCK5, FHOD1, IL17RC, ANKS3

Transcription factor: ZNF316 (zinc finger protein 316)
